Organism: Sus scrofa
Source: miEAA, miRBase Seed family mature

microRNAs (1):
ssc-miR-9810-3p

microRNA set: GAGCACG
